microRNA set: regulation of extrinsic apoptotic signaling pathway (GO:2001236)
Species: Rattus norvegicus
Database: miEAA, GO Annotations indirect mature

microRNAs (1):
- rno-miR-292-5p
